Organism: Drosophila melanogaster
Source: Gene Ontology annotations
Aspect: biological process
Evidence codes: IDA direct assay

Genes annotated directly (1):
- Naa80 (N(alpha)-acetyltransferase 80): involved in, IDA PMID:29581307

GO term: N-terminal peptidyl-glutamic acid acetylation
The acetylation of the N-terminal glutamic acid of proteins to form the derivate acetyl-glutamic acid.
Identifier: GO:0018002
Parent terms: is a N-terminal protein amino acid acetylation; is a peptidyl-glutamic acid modification
